# acetaminophen

Organism: Homo sapiens
Source: DSigDB
Evidence: ChEMBL activity

Targets (7):
- CYP3A4 (cytochrome P450 family 3 subfamily A member 4)
- CYP2C9 (cytochrome P450 family 2 subfamily C member 9)
- CYP2C19 (cytochrome P450 family 2 subfamily C member 19)
- BRD2 (bromodomain containing 2)
- CYP1A2 (cytochrome P450 family 1 subfamily A member 2)
- CYP2D6 (cytochrome P450 family 2 subfamily D member 6 (gene/pseudogene))
- PTGS1 (prostaglandin-endoperoxide synthase 1)
